protein targeting to membrane
Aspergillus nidulans FGSC A4, Gene Ontology annotations

The process of directing proteins towards a membrane, usually using signals contained within the protein.

Identifier: GO:0006612
Synonyms: protein membrane targeting; protein-membrane targeting
Parent terms: is a protein targeting; is a establishment of protein localization to membrane
Child terms with annotated genes: cotranslational protein targeting to membrane (11); post-translational protein targeting to endoplasmic reticulum membrane (8)
Aspect: biological process
Evidence codes: IBA biological aspect of ancestor; IEA electronic annotation

Genes annotated directly: involved in, IBA (10):
- ANIA_01293 (vacuolar protein sorting family 37 protein)
- ANIA_01940 (uncharacterized protein)
- ANIA_03747 (Rab geranylgeranyltransferase BET2)
- ANIA_11019 (ERF4 family protein)
- egd2
- erf2 (palmitoyltransferase ERF2)
- pfa3
- pfa4 (palmitoyltransferase pfa4)
- pfa5
- swf1

Genes annotated directly: involved in, IEA (4):
atg4 atg3 ANIA_00906 ANIA_01981

Further genes annotated to more specific terms (16):
- ANIA_00068 (SRP9/SRP21 family protein)
- ANIA_00417 (protein sec61)
- ANIA_00643 (RNA-binding signal recognition particle subunit SEC65)
- ANIA_00834 (protein-transporting protein SEC63)
- ANIA_01282 (putative Hsc70 cochaperone (SGT))
- ANIA_01442 (Sec63 complex subunit SEC66)
- ANIA_02014 (signal recognition particle subunit SRP72)
- ANIA_04043 (signal recognition particle subunit SRP68)
- ANIA_04580 (signal recognition particle 14 kDa protein)
- ANIA_04589 (translocon subunit SSS1)
- ANIA_06269 (Sec62 family protein translocation protein)
- ANIA_06627 (Signal recognition particle receptor subunit alpha)
- ANIA_07721 (translocon subunit SEC61)
- ANIA_08246 (signal recognition protein srpA)
- get3
- hsp70 (molecular chaperone Hsp70)
